# dopamine catabolic process (GO:0042420)

Organism: Mus musculus
Source: miEAA, GO Annotations indirect mature

microRNAs (32):
mmu-miR-881-3p, mmu-miR-3087-3p, mmu-miR-204-5p, mmu-miR-667-3p, mmu-miR-3064-5p, mmu-miR-331-3p, mmu-miR-3085-3p, mmu-miR-2861, mmu-miR-1264-3p, mmu-miR-362-3p, mmu-miR-129-1-3p, mmu-miR-3097-3p, mmu-miR-544-5p, mmu-miR-3059-5p, mmu-miR-343, mmu-miR-717, mmu-miR-145a-5p, mmu-miR-674-5p, mmu-miR-328-3p, mmu-miR-692, mmu-miR-532-3p, mmu-miR-574-5p, mmu-miR-199a-5p, mmu-miR-486a-5p, mmu-miR-486b-5p,
mmu-miR-3091-3p, mmu-miR-1905, mmu-miR-129-2-3p, mmu-miR-3086-3p, mmu-miR-211-5p, mmu-miR-329-3p, mmu-miR-3473d
